# regulation of DNA-templated transcription elongation

Organism: Bos taurus
Source: Gene Ontology annotations
Aspect: biological process
Evidence codes: IBA biological aspect of ancestor; IEA electronic annotation; ISS sequence or structural similarity

Any process that modulates the frequency, rate or extent of transcription elongation, the extension of an RNA molecule after transcription initiation and promoter clearance by the addition of ribonucleotides catalyzed by a DNA-dependent RNA polymerase.

Genes annotated directly (4):
- ZNF326 (zinc finger protein 326): involved in, ISS; IBA
- SUPT5H (SPT5 homolog, DSIF elongation factor subunit): involved in, IEA
- SETD5 (SET domain containing 5): involved in, IEA
- ERCC6 (ERCC excision repair 6, chromatin remodeling factor): involved in, IEA

Further genes annotated to more specific terms (43):
AFF1, BTBD18, CCNT1, CDC73, CDK12, CDK13, CDK9, EAF2, ELL, ELL3, G3X796, GTF2F1, HEXIM1, INTS1, INTS11, INTS13, INTS14, INTS15, INTS3, INTS4, INTS6, INTS7, LDB1, NELFA, NELFB,
NELFCD, NELFE, PPP1CA, PPP2CA, PWWP2A, RECQL5, RNF168, RNF8, SCAF8, SUPT16H, SUPT4H1, TOX4, WDR43, WDR82, ZC3H4, ZC3H8, ZMYND11, ZMYND8

Identifier: GO:0032784
Synonyms: regulation of DNA-dependent transcription, elongation; regulation of DNA-templated transcription, elongation; regulation of transcription elongation, DNA-dependent
Parent terms: is a regulation of DNA-templated transcription
Regulates: regulates DNA-templated transcription elongation
Child terms with annotated genes: negative regulation of DNA-templated transcription, elongation (14); positive regulation of DNA-templated transcription, elongation (21); regulation of transcription elongation by RNA polymerase II (38)
